Phenotype: interconnecting vessels
Species: Danio rerio
Database: ZFIN single-gene phenotypes, by affected structure or process
Description: Vessels that form connections between the sub intestinal vein and the supraintestinal artery.  There are fewer ICVs on the right side of the fish due to the asymmetrical development of the subintestinal veins.
Identifier: ZFA:0005937
Parent terms: is a blood vessel; part of subintestinal venous plexus
Aspect: zebrafish anatomy

Genes whose perturbation gives this phenotype (3):
- flt1 (fms related receptor tyrosine kinase 1): (decreased length) y1Tg + MO1-flt1 ZDB-PUB-151104-9; (decreased length) y1Tg + MO5-flt1 ZDB-PUB-151104-9
- mettl3 (methyltransferase like 3): (decreased branchiness) mettl3<hzu103/+> ZDB-PUB-210401-12
- mttp (microsomal triglyceride transfer protein): (decreased length) mttp<y79/y79>; y1Tg ZDB-PUB-151104-9
